regulation of ER to Golgi vesicle-mediated transport
Danio rerio, Gene Ontology annotations

Any process that modulates the rate, frequency, or extent of ER to Golgi vesicle-mediated transport, the directed movement of substances from the endoplasmic reticulum (ER) to the Golgi, mediated by COP II vesicles. Small COP II coated vesicles form from the ER and then fuse directly with the cis-Golgi. Larger structures are transported along microtubules to the cis-Golgi.

Identifier: GO:0060628
Parent terms: is a regulation of intracellular transport; is a regulation of vesicle-mediated transport
Regulates: regulates endoplasmic reticulum to Golgi vesicle-mediated transport
Aspect: biological process
Evidence codes: IBA biological aspect of ancestor; IMP mutant phenotype

Genes annotated directly (2):
- creb3l2 (cAMP responsive element binding protein 3 like 2): acts upstream of or within, IMP PMID:21729877
- yipf5 (Yip1 domain family, member 5): involved in, IBA
